Gene set: MYCL-AS1
Species: Homo sapiens
Database: Enrichr library lncHUB lncRNA Co-Expression
Set type: genes whose expression correlates most with the named gene across public RNA-seq samples
Resource: https://amp.pharm.mssm.edu/lnchub/

Genes (100):
- TRIM28 (tripartite motif containing 28)
- GRHL3 (grainyhead like transcription factor 3)
- SELENOI (selenoprotein I)
- CAP1 (cyclase associated actin cytoskeleton regulatory protein 1)
- TBCC (tubulin folding cofactor C)
- ABCC1 (ATP binding cassette subfamily C member 1 (ABCC1 blood group))
- RYK (receptor like tyrosine kinase)
- CASTOR2 (cytosolic arginine sensor for mTORC1 subunit 2)
- CPSF6 (cleavage and polyadenylation specific factor 6)
- ADAD2 (adenosine deaminase domain containing 2)
- ZFP64 (ZFP64 zinc finger protein)
- CDC5L (cell division cycle 5 like)
- WDR5B (WD repeat domain 5B)
- ABCC5 (ATP binding cassette subfamily C member 5)
- EIF4G1 (eukaryotic translation initiation factor 4 gamma 1)
- NSUN3 (NOP2/Sun RNA methyltransferase 3)
- PARD6G (par-6 family cell polarity regulator gamma)
- ZNF318 (zinc finger protein 318)
- MFSD2A (MFSD2 lysolipid transporter A, lysophospholipid)
- PIK3R4 (phosphoinositide-3-kinase regulatory subunit 4)
- ZFP69B (ZFP69 zinc finger protein B)
- CYP4F11 (cytochrome P450 family 4 subfamily F member 11)
- PAK2 (p21 (RAC1) activated kinase 2)
- ABCC10 (ATP binding cassette subfamily C member 10)
- QTRT2 (queuine tRNA-ribosyltransferase accessory subunit 2)
- ZNF324 (zinc finger protein 324)
- SLC49A4 (solute carrier family 49 member 4)
- KDM4A (lysine demethylase 4A)
- ZXDC (ZXD family zinc finger C)
- KRTAP5-9 (keratin associated protein 5-9)
- ZNF543 (zinc finger protein 543)
- DIPK2A (divergent protein kinase domain 2A)
- CUL9 (cullin 9)
- PANX2 (pannexin 2)
- LRRC58 (leucine rich repeat containing 58)
- PTPRF (protein tyrosine phosphatase receptor type F)
- MRPL3 (mitochondrial ribosomal protein L3)
- PPIE (peptidylprolyl isomerase E)
- GLI2 (GLI family zinc finger 2)
- MYCL (MYCL proto-oncogene, bHLH transcription factor)
- AIRIM (AFG2 interacting ribosome maturation factor)
- YIPF3 (Yip1 domain family member 3)
- ZMPSTE24 (zinc metallopeptidase STE24)
- POLQ (DNA polymerase theta)
- PPP2R5D (protein phosphatase 2 regulatory subunit B'delta)
- DZIP1L (DAZ interacting zinc finger protein 1 like)
- UMPS (uridine monophosphate synthetase)
- TJAP1 (tight junction associated protein 1)
- ZNF148 (zinc finger protein 148)
- ZNF324B (zinc finger protein 324B)
- CUL7 (cullin 7)
- ZFP69 (ZFP69 zinc finger protein)
- ATR (ATR checkpoint kinase)
- USP31 (ubiquitin specific peptidase 31)
- MSL2 (MSL complex subunit 2)
- TMEM63B (transmembrane protein 63B)
- OR6B2 (olfactory receptor family 6 subfamily B member 2)
- WNT7B (Wnt family member 7B)
- SENP5 (SUMO specific peptidase 5)
- UBXN7 (UBX domain protein 7)
- FHDC1 (FH2 domain containing 1)
- SRF (serum response factor)
- DVL3 (dishevelled segment polarity protein 3)
- TET3 (tet methylcytosine dioxygenase 3)
- CENPVL3 (centromere protein V like 3)
- ZBTB45 (zinc finger and BTB domain containing 45)
- CAND1 (cullin associated and neddylation dissociated 1)
- GSK3B (glycogen synthase kinase 3 beta)
- PABPC4 (poly(A) binding protein cytoplasmic 4)
- XPO5 (exportin 5)
- ZNF446 (zinc finger protein 446)
- OTX1 (orthodenticle homeobox 1)
- NSD1 (nuclear receptor binding SET domain protein 1)
- YBX1 (Y-box binding protein 1)
- MAML1 (mastermind like transcriptional coactivator 1)
- PCYT1A (phosphate cytidylyltransferase 1A, choline)
- FBRSL1 (fibrosin like 1)
- KPNA4 (karyopherin subunit alpha 4)
- RMP64 (ribonuclease MRP subunit p64)
- RNF168 (ring finger protein 168)
- PLXNA1 (plexin A1)
- RAI1 (retinoic acid induced 1)
- OR56A5 (olfactory receptor family 56 subfamily A member 5)
- TOPBP1 (DNA topoisomerase II binding protein 1)
- DLK2 (delta like non-canonical Notch ligand 2)
- PPT1 (palmitoyl-protein thioesterase 1)
- PTK7 (protein tyrosine kinase 7 (inactive))
- U2SURP (U2 snRNP associated SURP domain containing)
- KPNA1 (karyopherin subunit alpha 1)
- EXO5 (exonuclease 5)
- FYTTD1 (forty-two-three domain containing 1)
- RLF (RLF zinc finger)
- OR5M11 (olfactory receptor family 5 subfamily M member 11)
- TRIT1 (tRNA isopentenyltransferase 1)
- POLR1C (RNA polymerase I and III subunit C)
- NFE2L2 (NFE2 like bZIP transcription factor 2)
- LSG1 (large 60S subunit nuclear export GTPase 1)
- NAA50 (N-alpha-acetyltransferase 50, NatE catalytic subunit)
- ARHGAP23 (Rho GTPase activating protein 23)
- RPL7L1 (ribosomal protein L7 like 1)
